histone H3K18 acetyltransferase activity
Sus scrofa, Gene Ontology annotations

Catalysis of the reaction: acetyl-CoA + histone H3 L-lysine (position 18) = CoA + histone H3 N6-acetyl-L-lysine (position 18).

Identifier: GO:0043993
Synonyms: histone acetylase activity (H3-K18 specific); histone acetyltransferase activity (H3-K18 specific); histone H3-K18 acetyltransferase activity; histone lysine N-acetyltransferase activity (H3-K18 specific)
Parent terms: is a histone H3 acetyltransferase activity
Aspect: molecular function
Evidence codes: IEA electronic annotation

Genes annotated directly (2):
- CREBBP (CREB binding protein): enables, IEA
- EP300 (E1A binding protein p300): enables, IEA
